Organism: Homo sapiens
Source: Enrichr library PFOCR Pathways 2023
Set type: genes read from a pathway figure of a published paper
Resource: https://pfocr.wikipathways.org/

Genes (14):
- ILK (integrin linked kinase)
- MAD2L2 (mitotic arrest deficient 2 like 2)
- WASL (WASP like actin nucleation promoting factor)
- LPA (lipoprotein(a))
- VCL (vinculin)
- ARPC4 (actin related protein 2/3 complex subunit 4)
- MET (MET proto-oncogene, receptor tyrosine kinase)
- CRK (CRK proto-oncogene, adaptor protein)
- CLTC (clathrin heavy chain)
- RHOG (ras homolog family member G)
- SEPTIN6 (septin 6)
- CBL (Cbl proto-oncogene)
- DOCK1 (dedicator of cytokinesis 1)
- CAV2 (caveolin 2)

Gene list: PMC7937231 F10
Study: PMC7937231
